Pseudomonas Aeruginosa Keratitis
Mus musculus, Rat Genome Database disease ontology annotations

Pseudomonas aeruginosa infection of the cornea which sometime follows the wearing of contact lenses.

Identifier: DOID:9006966
Synonyms: PA keratitis; Pseudomonas keratitis
Parent terms: is a Bacterial Keratitis
Evidence codes: IDA direct assay; IEP expression pattern; IMP mutant phenotype; ISO sequence orthology

Genes annotated directly (11):
- Tslp (thymic stromal lymphopoietin): severity, IMP PMID:30128494
- Il18 (interleukin 18): IMP PMID:12023376
- Tlr2 (toll-like receptor 2): ISO PMID:20012880
- Cebpb (CCAAT/enhancer binding protein beta): treatment, IEP PMID:23626014
- Icam1 (intercellular adhesion molecule 1): IMP PMID:9916118
- Il1rn (interleukin 1 receptor antagonist): IEP PMID:9423885 | treatment, IDA PMID:11895986
- Il10 (interleukin 10): treatment, IDA PMID:23878501
- Il1b (interleukin 1 beta): IEP PMID:11895986
- Tlr4 (toll-like receptor 4): IMP PMID:17065506; ISO PMID:20012880
- Mmp9 (matrix metallopeptidase 9): treatment, IMP PMID:16384971
- Il6 (interleukin 6): IDA PMID:11349084; IMP PMID:11349084
